Relations of Homo sapiens TRMT6 in MSigDB transcription factor motif sets, through Pathway Commons

TRMT6 has its expression controlled by E2F1; E2F4; ELK1; HIF1A; IRF2; MYC; RB1; TFDP1; TFDP2.